Gene set: Facial Paralysis
Species: Homo sapiens
Database: Harmonizome dataset DisGeNET Gene-Disease Associations
Link: https://www.disgenet.org/browser/0/1/0/C0015469
Set type: disease
Association: gene-disease associations curated from genetic association studies
Measurement: genetic association by data aggregation from genome-wide association and other genetic association studies

Genes (181):
STEEP1, EPHB1, CHCHD10, HLA-DRB1, CLCN4, PEX1, HCFC1, ALG14, MTMR14, LAMA2, SALL4, TNFSF11, REV3L, RPS6KA3, CRLF1, MTM1, DPAGT1, DMD, COL4A1, CHD7, SIX5, PDGFB, DNM2, BTNL2, GAN,
PEX6, TPM2, SLC18A3, ALG2, NEB, GJC2, SMARCB1, PEX12, TGFB1, TRPV4, AGRN, GNE, NF2, DCTN1, CHRNE, RAPSN, SPEG, TUBB3, LARGE1, ADSS1, POLG2, TSPAN7, CHRND, PEX11B, CLCN7,
DLG3, LAMB2, BMS1, SEMA3E, LRP12, USP9X, LMOD3, POLG, GDI1, ARX, MEGF10, CHRNB1, MYMK, AK9, SQSTM1, MID2, USP27X, PEX5, MTMR2, NARS2, KY, SLC25A4, PEX16, PEX26, PEX3,
MGME1, PTCHD1, COL12A1, CRP, POMC, SNX10, COL6A3, GMPPB, GSN, CLCF1, GJA1, SIX1, DMPK, PEX13, GFPT1, BRPF1, CHKB, SLC39A14, ANKH, PEX19, SLC6A2, IL1RAPL1, SLC5A7, SYP, MYPN,
PEX2, COL13A1, SMUG1, ASAH1, SLC52A2, HPGDS, PEX14, PABPN1, TCIRG1, SCN4A, EYA1, MED12, ACADS, TK2, KLHL40, SPTBN4, SELENON, SLC52A3, ALB, PLXND1, PAK3, UPF3B, SLCO6A1, CSF2, AMER1,
PYROXD1, RYR1, IQSEC2, COL6A1, LAMC2, GSTK1, ACTA1, COL6A2, TPO, RAB39B, LRP4, COLQ, SH3TC2, PTDSS1, SLC9A7, CHRNA1, TRIM32, POMT1, ZNF711, FKRP, POMT2, SUFU, MYH7, DES, NOD2,
UBA1, ARHGEF6, DOK7, AGTR2, TUBB6, ANO5, ACSL4, ZC4H2, ELK3, ADA2, DLL4, ZNF81, FRG1, BIN1, MECP2, HOXB1, DNA2, SOST, MUSK, FRMPD4, LRP5, CXCL13, ALG13, TPM3, PEX10,
CNKSR2, ZNF41, TTN, SGCD, FTSJ1, BAG3
